Organism: Homo sapiens
Source: Enrichr library Rummagene signatures
Set type: gene sets mined from supplementary tables of open-access papers
Resource: https://rummagene.com/

Labelled up (289):
A2M, ABCC8, ACACB, ACADM, ACADSB, ACMSD, ACP3, ADAM12, ADAM19, AGT, AKR7A2, AKR7A3, AKR7L, ALDH9A1, ANGPTL4, ANPEP, AR, ASNS, B4GALT5, BAK1, BARD1, BCAT1, BCKDHA, BCL3, BIRC3,
BLVRA, BMP1, BMP4, BRCA1, BRCA2, C1QTNF3, CAD, CALB1, CAT, CBS, CCL18, CCL20, CCL3, CCL3L1, CCL3L3, CCL4, CCL4L1, CCL4L2, CCNA2, CCNB1, CCNE1, CD14, CD44, CD72, CD79A,
CDC25C, CDC45, CDC6, CDKN1A, CHEK1, CHI3L1, CHRNB1, CKS1B, CLDN1, CLU, CNR1, COL4A1, COL5A1, COL6A1, COL6A2, COL6A3, COL7A1, CRYZ, CSF1, CSF2RB, CSF3R, CTSD, CXCL1, CXCL10, CXCL12,
CXCL2, CXCL3, CYP1A1, CYP1B1, CYP24A1, CYP2E1, DCK, DDC, DES, DNMT1, DSG2, DUSP4, E2F1, EDN1, EDN3, EHHADH, ENC1, EPHA2, ESR1, EXO1, EZH2, FA2H, FABP3, FAH, FANCA,
FBLIM1, FBLN1, FBP1, FCER2, FCGR3A, FCGR3B, FGA, FGB, FGG, FMO1, FOLH1, FOLH1B, FOSL1, FOXM1, GAMT, GBP1, GBP2, GBP3, GC, GCGR, GCLC, GCM1, GJB1, GPRC5A, GPX2,
GRPR, H2AC21, H2AX, HBEGF, HMGB2, HMOX1, HNF4A, HSD17B1, HSPB1, ICAM1, ID4, IGF1, IGFBP3, IGFBP5, IL12RB1, IL1R1, IL1RN, IL24, IMPDH2, INHBA, INHBB, IRF1, ISG20, ITGA5, ITGAL,
ITGAM, ITGB2, KHK, KRT14, KRT17, LAMB3, LAMC2, LDLR, LGALS1, LGALS3, LMNB2, LMO1, LOX, LPL, LSP1, MACROD1, MAD2L1, MAP3K6, MCCC2, MCM2, MCM3, MCM5, MCM6, MME, MMP12,
MMP3, MSR1, MTAP, MYBL2, MYH9, NAP1L1, NOP56, NPM1, NPY, NQO1, NQO2, NR0B2, NRAS, NT5E, NUCLEOLIN, OAT, PAH, PANK1, PAPSS2, PCNA, PCSK6, PDE4C, PHLDA1, PINK1, PKLR,
PKP1, PLA2G2A, PLAUR, PLK1, PLK4, PMF1, PMF1-BGLAP, POLA1, POLA2, POLD1, POLD2, POLE2, PPARA, PPARGC1A, PRLR, PROC, PRODH2, PRRX1, PSMB8, PTGS2, PTH1R, PTTG1, PTTG2, PTTG3P, PTX3,
PYCR1, RAC2, RAD51, RAN, RANBP1, RARRES1, RBL1, RCN1, RFC2, RGN, RGS16, RPL13, RPL6, RUNX1, S100A10, S100A6, S100A9, SCARB1, SDC1, SERPINE1, SERPINF2, SLC1A5, SLC22A2, SLC22A8, SLC2A4,
SLC39A8, SLC9A3, SNRPA, SOCS3, SPAG5, SRM, SYN1, TAGLN, TFF3, TGFB1, TGFB2, TGFBI, TGM1, THRB, TIMP1, TMPO, TNFRSF11B, TOP2A, TP53, TPM1, TRIP13, TRPV6, TST, TTC9, UBE2C,
UCHL3, UGT2B10, UGT2B11, UGT2B15, UGT2B17, UGT2B28, UGT2B4, UGT2B7, UGT8, UHRF1, UPP1, VIM, YBX3, YWHAH

Gene list: PMC4430309-pone.0126622.s006.xlsx-TF-VPA-24H-UP Genes
Study: PMC4430309
